Corvus frugilegus: curated Gene Ontology annotations
Source: UniProt-GOA
Evidence codes: ISS sequence or structural similarity

mitochondrial inner membrane (cellular component, GO:0005743)
- MT-CYB (Cytochrome b): located in, ISS
